Organism: Aspergillus nidulans FGSC A4
Source: Gene Ontology annotations
Aspect: cellular component
Evidence codes: IBA biological aspect of ancestor; IEA electronic annotation; ISS sequence or structural similarity

Genes annotated directly (3):
- cbr1: located in, IEA; ISS
- cysF: located in, IEA; ISS
- gem1 (ERMES complex Ca(2+)-binding regulatory GTPase GEM1): is active in, IBA | located in, IEA; ISS

Genes annotated directly: is active in, IBA | located in, IEA (10):
- ANIA_04402 (porin)
- ANIA_05579 (membrane morphogenesis protein VPS13)
- ANIA_06263 (ATP-binding protein)
- ANIA_06897 (mitofusin)
- ANIA_07047 (protein-degrading AAA family ATPase MSP1)
- ANIA_10828 (mitochondrial import receptor subunit TOM7)
- ANIA_10847 (uncharacterized protein)
- bna4 (kynurenine 3-monooxygenase)
- fis1
- tom70

Genes annotated directly: located in, IEA (28):
ANIA_00190, ANIA_00559, ANIA_00836, ANIA_01093, ANIA_01105, ANIA_02021, ANIA_03223, ANIA_03803, ANIA_03862, ANIA_03926, ANIA_03927, ANIA_04714, ANIA_06386, ANIA_08874, ANIA_08920, ANIA_10159, ANIA_10249, ANIA_10391, cdc48, cprA, fmp52, mcr1, mdm12, mdm34, mdmB,
mdv1, sam50, tom40

Genes annotated directly: is active in, IBA (5):
ANIA_04955, ANIA_07360, ANIA_07724, ANIA_08959, ANIA_09405

Further genes annotated to more specific terms (9):
- ANIA_00657
- ANIA_04255 (hexokinase hxkC)
- ANIA_02180 (protein xprF)
- ANIA_02991 (uncharacterized protein)
- hxkA
- npl4 (nuclear protein localization protein 4)
- ANIA_09118 (putative TOM core complex subunit Tom6)
- mmm1 (ERMES complex subunit MMM1)
- ANIA_02638 (hexokinase hxkB)

GO term: mitochondrial outer membrane
The outer, i.e. cytoplasm-facing, lipid bilayer of the mitochondrial envelope.
Identifier: GO:0005741
Synonyms: mitochondrion outer membrane; outer mitochondrial membrane; outer mitochondrion membrane
Parent terms: is a mitochondrial membrane; is a organelle outer membrane
Child terms with annotated genes: cytoplasmic side of mitochondrial outer membrane (5); outer mitochondrial membrane protein complex (16)
